# pyridoxine deficiency anemia

Organism: Rattus norvegicus
Source: Alliance of Genome Resources disease annotations
Evidence codes: IDA direct assay

A nutritional deficiency disease that is characterized by normocytic anemia associated with deficiency of pyridoxine (vitamin B6), and has material basis in decreased intake, malabsorption, increased clearance or breakdown, and certain medications (eg isoniazid).

Associated genes (1):
- Ahcy (adenosylhomocysteinase): implicated, IDA PMID:11575573

Identifier: DOID:8455
Synonyms: pyridoxine deficiency; vitamin B6 deficiencies; vitamin B6 deficiency; vitamin B6 deficiency syndrome
Parent terms: is a anemia; is a Vitamin B Deficiency
